Organism: Homo sapiens
Source: Enrichr library PFOCR Pathways 2023
Set type: genes read from a pathway figure of a published paper
Resource: https://pfocr.wikipathways.org/

Genes (9):
- APC (APC regulator of Wnt signaling pathway)
- CER1 (cerberus 1, DAN family BMP antagonist)
- NLK (nemo like kinase)
- PROC (protein C, inactivator of coagulation factors Va and VIIIa)
- ROCK2 (Rho associated coiled-coil containing protein kinase 2)
- SMAD3 (SMAD family member 3)
- SMAD4 (SMAD family member 4)
- WIF1 (Wnt inhibitory factor 1)
- WNT11 (Wnt family member 11)

Set: PMC2722767 F3
Study: PMC2722767
